Curated Gene Ontology annotations of one organism
Evidence codes: IPI physical interaction

protein binding (molecular function, GO:0005515)
- Q85601 (Protein Rex): enables, IPI with UniProtKB:Q8N448 PMID:22458338; enables, IPI with UniProtKB:Q96FJ2 PMID:22458338; enables, IPI with UniProtKB:Q9GZT8 PMID:22458338
- gag-pro-pol (Gag-Pro-Pol polyprotein): enables, IPI with UniProtKB:O14770 PMID:22458338
- env (Envelope glycoprotein gp63): enables, IPI with UniProtKB:O43513 PMID:22458338
- tax (Protein Tax-2): enables, IPI with UniProtKB:O14964 PMID:22458338; enables, IPI with UniProtKB:O43186 PMID:22458338; enables, IPI with UniProtKB:P35711 PMID:22458338

Organism: Human T-lymphotropic virus 2
